Organism: Homo sapiens
Source: DisGeNET, all sources
Class: Sign or Symptom

Score 0.1 to 0.3 (5):
- CFH (complement factor H)
- CFI (complement factor I)
- CD46 (CD46 molecule)
- PMP22 (peripheral myelin protein 22)
- HELLPAR (HELLP associated long non-coding RNA)

Score below 0.1, mostly text-mined (13):
- IL1B (interleukin 1 beta)
- COMT (catechol-O-methyltransferase)
- IL1RN (interleukin 1 receptor antagonist)
- ROM1 (retinal outer segment membrane protein 1)
- ACR (acrosin)
- ADRB2 (adrenoceptor beta 2)
- IL1A (interleukin 1 alpha)
- CXCL8 (C-X-C motif chemokine ligand 8)
- KCNS1 (potassium voltage-gated channel modifier subfamily S member 1)
- CNTN3 (contactin 3)
- CCL20 (C-C motif chemokine ligand 20)
- TNF (tumor necrosis factor)
- SFTPA1 (surfactant protein A1)

Disease: Shoulder Pain
UMLS: C0037011
